Gene set: PMC6547541-13059 2019 1713 MOESM2 ESM.xlsx-Eig UP-Unnamed 23
Species: Homo sapiens
Database: Enrichr library Rummagene signatures
Study: PMC6547541
Set type: gene sets mined from supplementary tables of open-access papers
Resource: https://rummagene.com/

Labelled up (78):
- IFITM2 (interferon induced transmembrane protein 2)
- PF4 (platelet factor 4)
- UGT2B28 (UDP glucuronosyltransferase family 2 member B28)
- PTPRN (protein tyrosine phosphatase receptor type N)
- UGT2B15 (UDP glucuronosyltransferase family 2 member B15)
- PF4V1 (platelet factor 4 variant 1)
- TSPYL2 (TSPY like 2)
- UGT2B4 (UDP glucuronosyltransferase family 2 member B4)
- TUBB4A (tubulin beta 4A class IVa)
- RGMA (repulsive guidance molecule BMP co-receptor a)
- PYCARD (PYD and CARD domain containing)
- UGT2B11 (UDP glucuronosyltransferase family 2 member B11)
- UGT2B17 (UDP glucuronosyltransferase family 2 member B17)
- SHMT1 (serine hydroxymethyltransferase 1)
- SIGIRR (single Ig and TIR domain containing)
- MUC20 (mucin 20, cell surface associated)
- KRT8 (keratin 8)
- POLR2M (RNA polymerase II subunit M)
- GCOM1 (GCOM1, MYZAP-POLR2M combined locus)
- NCK2 (NCK adaptor protein 2)
- SULT1C3 (sulfotransferase family 1C member 3)
- LGALS9C (galectin 9C)
- PIGR (polymeric immunoglobulin receptor)
- SRF (serum response factor)
- MEIS3P1 (Meis homeobox 3 pseudogene 1)
- IFITM3 (interferon induced transmembrane protein 3)
- NR6A1 (nuclear receptor subfamily 6 group A member 1)
- KCNMA1 (potassium calcium-activated channel subfamily M alpha 1)
- LRRC8E (leucine rich repeat containing 8 VRAC subunit E)
- RGS3 (regulator of G protein signaling 3)
- NOVA1 (NOVA alternative splicing regulator 1)
- UGT2B7 (UDP glucuronosyltransferase family 2 member B7)
- LPCAT2 (lysophosphatidylcholine acyltransferase 2)
- TRIOBP (TRIO and F-actin binding protein)
- MEIS3P2 (Meis homeobox 3 pseudogene 2)
- POU2F3 (POU class 2 homeobox 3)
- SPTBN4 (spectrin beta, non-erythrocytic 4)
- SFRP5 (secreted frizzled related protein 5)
- KCNJ16 (potassium inwardly rectifying channel subfamily J member 16)
- MGAT4B (alpha-1,3-mannosyl-glycoprotein 4-beta-N-acetylglucosaminyltransferase B)
- NFASC (neurofascin)
- MEIS3 (Meis homeobox 3)
- SYT7 (synaptotagmin 7)
- TXN (thioredoxin)
- GRB7 (growth factor receptor bound protein 7)
- TRIM6 (tripartite motif containing 6)
- RUNDC3A (RUN domain containing 3A)
- PSME1 (proteasome activator subunit 1)
- HLA-DRB5 (major histocompatibility complex, class II, DR beta 5)
- TMSB4X (thymosin beta 4 X-linked)
- HLA-DRB3 (major histocompatibility complex, class II, DR beta 3)
- LGALS9B (galectin 9B)
- SULT1C4 (sulfotransferase family 1C member 4)
- VWC2L (von Willebrand factor C domain containing 2 like)
- RRAS (RAS related)
- TAX1BP3 (Tax1 binding protein 3)
- RILP (Rab interacting lysosomal protein)
- WFS1 (wolframin ER transmembrane glycoprotein)
- ZFP36L2 (ZFP36 like 2 zinc finger CCCH-type)
- HLA-DMB (major histocompatibility complex, class II, DM beta)
- MYZAP (myocardial zonula adherens protein)
- LGALS9 (galectin 9)
- PSD (pleckstrin and Sec7 domain containing)
- SV2A (synaptic vesicle glycoprotein 2A)
- SYP (synaptophysin)
- NEUROD1 (neuronal differentiation 1)
- PROM2 (prominin 2)
- TMPRSS3 (transmembrane serine protease 3)
- HLA-DRB1 (major histocompatibility complex, class II, DR beta 1)
- HLA-DRB4 (major histocompatibility complex, class II, DR beta 4)
- RHBDF1 (rhomboid 5 homolog 1)
- NKX2-2 (NK2 homeobox 2)
- RCC2 (regulator of chromosome condensation 2)
- HLA-DRA (major histocompatibility complex, class II, DR alpha)
- SBK1 (SH3 domain binding kinase 1)
- TESC (tescalcin)
- UGT2B10 (UDP glucuronosyltransferase family 2 member B10)
- KCNQ4 (potassium voltage-gated channel subfamily Q member 4)
